# negative regulation of organ growth (GO:0046621)

Organism: Homo sapiens
Source: miEAA, GO Annotations indirect mature

microRNAs (254):
hsa-miR-103a-3p hsa-miR-105-5p hsa-miR-106a-3p hsa-miR-106a-5p hsa-miR-106b-3p hsa-miR-106b-5p hsa-miR-107 hsa-miR-10a-5p hsa-miR-10b-5p hsa-miR-1184 hsa-miR-1205 hsa-miR-122-5p hsa-miR-1237-3p hsa-miR-1250-3p hsa-miR-1264 hsa-miR-128-3p hsa-miR-1287-5p hsa-miR-1304-3p hsa-miR-130a-3p hsa-miR-130a-5p hsa-miR-130b-3p hsa-miR-1343-5p hsa-miR-135a-5p hsa-miR-141-3p hsa-miR-141-5p
hsa-miR-142-5p hsa-miR-143-5p hsa-miR-144-3p hsa-miR-150-5p hsa-miR-152-3p hsa-miR-153-3p hsa-miR-155-3p hsa-miR-155-5p hsa-miR-16-5p hsa-miR-17-3p hsa-miR-17-5p hsa-miR-181a-5p hsa-miR-181b-5p hsa-miR-181c-5p hsa-miR-182-5p hsa-miR-186-3p hsa-miR-18a-3p hsa-miR-18a-5p hsa-miR-190b-5p hsa-miR-1913 hsa-miR-192-5p hsa-miR-193a-3p hsa-miR-193b-3p hsa-miR-19a-3p hsa-miR-19b-3p
hsa-miR-200a-3p hsa-miR-200a-5p hsa-miR-200c-3p hsa-miR-200c-5p hsa-miR-204-5p hsa-miR-205-5p hsa-miR-208a-3p hsa-miR-208b-3p hsa-miR-20a-3p hsa-miR-20a-5p hsa-miR-20b-5p hsa-miR-21-3p hsa-miR-21-5p hsa-miR-211-5p hsa-miR-212-5p hsa-miR-214-3p hsa-miR-215-5p hsa-miR-216a-5p hsa-miR-216b-3p hsa-miR-217-5p hsa-miR-22-3p hsa-miR-221-3p hsa-miR-222-3p hsa-miR-2276-3p hsa-miR-23a-3p
hsa-miR-23b-3p hsa-miR-24-3p hsa-miR-2467-3p hsa-miR-25-3p hsa-miR-26a-1-3p hsa-miR-26a-2-3p hsa-miR-26a-5p hsa-miR-26b-5p hsa-miR-29a-3p hsa-miR-29a-5p hsa-miR-29b-3p hsa-miR-29c-3p hsa-miR-301a-3p hsa-miR-301a-5p hsa-miR-301b-3p hsa-miR-302a-3p hsa-miR-302b-3p hsa-miR-302c-3p hsa-miR-302d-3p hsa-miR-302e hsa-miR-3121-5p hsa-miR-3130-3p hsa-miR-3144-3p hsa-miR-3150a-3p hsa-miR-3152-5p
hsa-miR-3158-5p hsa-miR-3175 hsa-miR-3187-3p hsa-miR-32-5p hsa-miR-3201 hsa-miR-320a-3p hsa-miR-324-3p hsa-miR-335-5p hsa-miR-34a-3p hsa-miR-3617-5p hsa-miR-3652 hsa-miR-3658 hsa-miR-3671 hsa-miR-3678-3p hsa-miR-370-5p hsa-miR-372-3p hsa-miR-373-3p hsa-miR-375-3p hsa-miR-376a-5p hsa-miR-377-3p hsa-miR-382-5p hsa-miR-3934-5p hsa-miR-3936 hsa-miR-3938 hsa-miR-3944-5p
hsa-miR-425-5p hsa-miR-4258 hsa-miR-4272 hsa-miR-4287 hsa-miR-429 hsa-miR-4328 hsa-miR-4418 hsa-miR-4430 hsa-miR-4435 hsa-miR-4505 hsa-miR-4653-3p hsa-miR-4666a-5p hsa-miR-4685-3p hsa-miR-4691-3p hsa-miR-4691-5p hsa-miR-4699-3p hsa-miR-4701-5p hsa-miR-4707-3p hsa-miR-4731-5p hsa-miR-4755-5p hsa-miR-4774-3p hsa-miR-4791 hsa-miR-486-5p hsa-miR-491-5p hsa-miR-492
hsa-miR-494-3p hsa-miR-494-5p hsa-miR-498-5p hsa-miR-499a-5p hsa-miR-5001-3p hsa-miR-5004-3p hsa-miR-5006-3p hsa-miR-504-3p hsa-miR-5088-3p hsa-miR-5089-5p hsa-miR-509-3-5p hsa-miR-509-5p hsa-miR-512-3p hsa-miR-518c-3p hsa-miR-519a-3p hsa-miR-519c-3p hsa-miR-519d-3p hsa-miR-520a-3p hsa-miR-520b-3p hsa-miR-520c-3p hsa-miR-520d-3p hsa-miR-520d-5p hsa-miR-520e-3p hsa-miR-520g-3p hsa-miR-520h
hsa-miR-524-5p hsa-miR-526b-3p hsa-miR-543 hsa-miR-544a hsa-miR-548ac hsa-miR-548as-3p hsa-miR-548av-3p hsa-miR-548bb-3p hsa-miR-548d-3p hsa-miR-548h-3p hsa-miR-548s hsa-miR-548z hsa-miR-552-3p hsa-miR-5584-3p hsa-miR-5589-5p hsa-miR-5590-3p hsa-miR-561-5p hsa-miR-562 hsa-miR-5693 hsa-miR-5697 hsa-miR-5698 hsa-miR-5702 hsa-miR-5787 hsa-miR-588 hsa-miR-596
hsa-miR-603 hsa-miR-607 hsa-miR-6074 hsa-miR-615-5p hsa-miR-619-5p hsa-miR-623 hsa-miR-638 hsa-miR-641 hsa-miR-6499-3p hsa-miR-6504-3p hsa-miR-6506-5p hsa-miR-6507-3p hsa-miR-6512-3p hsa-miR-6512-5p hsa-miR-652-5p hsa-miR-664b-3p hsa-miR-6720-5p hsa-miR-6736-3p hsa-miR-6749-3p hsa-miR-6756-5p hsa-miR-6763-5p hsa-miR-6766-5p hsa-miR-6778-3p hsa-miR-6787-3p hsa-miR-6791-3p
hsa-miR-6792-3p hsa-miR-6796-3p hsa-miR-6825-5p hsa-miR-6826-5p hsa-miR-6829-3p hsa-miR-6832-3p hsa-miR-6836-3p hsa-miR-6842-3p hsa-miR-6849-3p hsa-miR-6878-5p hsa-miR-6890-3p hsa-miR-7151-3p hsa-miR-7156-3p hsa-miR-718 hsa-miR-744-3p hsa-miR-766-3p hsa-miR-7850-5p hsa-miR-7853-5p hsa-miR-7856-5p hsa-miR-8485 hsa-miR-889-5p hsa-miR-891a-3p hsa-miR-92a-1-5p hsa-miR-92a-2-5p hsa-miR-92a-3p
hsa-miR-92b-3p hsa-miR-93-5p hsa-miR-937-5p hsa-miR-939-5p
